# Pulmonary Emphysema

Organism: Homo sapiens
Source: Enrichr library GeDiPNet 2023
Set type: genes associated with a disease
Resource: http://gedipnet.bicnirrh.res.in/

Genes (21):
- AGER (advanced glycosylation end-product specific receptor)
- BICD1 (BICD cargo adaptor 1)
- CYP2A6 (cytochrome P450 family 2 subfamily A member 6)
- ELN (elastin)
- EPHX1 (epoxide hydrolase 1)
- HMOX1 (heme oxygenase 1)
- ITGB6 (integrin subunit beta 6)
- MMP12 (matrix metallopeptidase 12)
- MMP2 (matrix metallopeptidase 2)
- MMP9 (matrix metallopeptidase 9)
- PPT2 (palmitoyl-protein thioesterase 2)
- PPT2-EGFL8 (PPT2-EGFL8 readthrough (NMD candidate))
- SERPINA1 (serpin family A member 1)
- SMAD3 (SMAD family member 3)
- SNRPF (small nuclear ribonucleoprotein polypeptide F)
- TGFB1 (transforming growth factor beta 1)
- TGFB2 (transforming growth factor beta 2)
- TGFB3 (transforming growth factor beta 3)
- TGFBR1 (transforming growth factor beta receptor 1)
- TGFBR2 (transforming growth factor beta receptor 2)
- TNF (tumor necrosis factor)
